Organism: Sus scrofa
Source: Gene Ontology annotations
Aspect: biological process
Evidence codes: IEA electronic annotation

Genes annotated directly (1):
- PLK1 (polo like kinase 1): involved in, IEA

Further genes annotated to more specific terms (3):
- GPSM2 (G protein signaling modulator 2)
- NUMA1 (nuclear mitotic apparatus protein 1)
- SAPCD2 (suppressor APC domain containing 2)

GO term: regulation of protein localization to cell cortex
Any process that modulates the frequency, rate or extent of protein localization to cell cortex.
Identifier: GO:1904776
Synonyms: regulation of protein localisation to cell cortex
Parent terms: is a regulation of protein localization to cell periphery
Regulates: regulates protein localization to cell cortex
Child terms with annotated genes: negative regulation of protein localization to cell cortex (1); positive regulation of protein localization to cell cortex (2)
